keratosis palmoplantaris striata 2
Rattus norvegicus, Rat Genome Database disease ontology annotations

A keratosis palmoplantaris striata that is characterized by linear hyperkeratosis of the palms, which is particularly evident in affected individuals who perform manual labor and that has material basis in heterozygous mutation in the DSP gene on chromosome 6p24.

Identifier: DOID:0081109
Synonyms: Keratoderma, Palmoplantar, Striate Form II; Keratosis Palmoplantaris Striata II; KPPS2; PPKS2; SPPK2; Striate Palmoplantar Keratoderma II
Parent terms: is a autosomal dominant disease; is a keratosis palmoplantaris striata
Evidence codes: ISO sequence orthology

Genes annotated directly (1):
- Dsp (desmoplakin): ISO from CTD; ISO from OMIM; ISO from ClinVar PMID:10594734
